Organism: Bos taurus
Source: Gene Ontology annotations
Aspect: molecular function
Evidence codes: IBA biological aspect of ancestor; IEA electronic annotation; ISS sequence or structural similarity

Genes annotated directly (5):
- ABCC1 (ATP binding cassette subfamily C member 1): enables, IBA
- ABCC5 (ATP binding cassette subfamily C member 5): enables, IEA
- GJA1 (gap junction protein alpha 1): enables, IEA
- SLC25A39 (solute carrier family 25 member 39): enables, IEA
- SLC25A40 (solute carrier family 25, member 40): enables, ISS

GO term: glutathione transmembrane transporter activity
Enables the transfer of glutathione, the tripeptide glutamylcysteinylglycine, from one side of a membrane to the other.
Identifier: GO:0034634
Parent terms: is a tripeptide transmembrane transporter activity; is a modified amino acid transmembrane transporter activity; is a sulfur compound transmembrane transporter activity
